# trans-3-Hydroxycotinine glucuronide

Organism: Homo sapiens
Source: Harmonizome dataset HMDB Metabolites of Enzymes
Set type: metabolite
Association: protein-metabolite associations by manual literature curation
Measurement: association by literature curation

Genes (18):
GUSB, UGT1A1, UGT1A10, UGT1A3, UGT1A4, UGT1A5, UGT1A6, UGT1A7, UGT1A8, UGT1A9, UGT2A1, UGT2A3, UGT2B11, UGT2B15, UGT2B17, UGT2B28, UGT2B4, UGT2B7

Link: http://www.hmdb.ca/metabolites/HMDB01204
